microRNA set: Cav1
Species: Mus musculus
Database: miEAA, miRTarBase mature

microRNAs (6):
- mmu-miR-17-5p
- mmu-miR-19b-3p
- mmu-miR-203-3p
- mmu-miR-297a-5p
- mmu-miR-301b-3p
- mmu-miR-340-5p
